microRNA set: cardiac ventricle development
Species: Homo sapiens
Database: miEAA, miRPathDB GO Biological process mature

microRNAs (29):
hsa-miR-103a-3p, hsa-miR-130a-3p, hsa-miR-135b-5p, hsa-miR-140-5p, hsa-miR-145-5p, hsa-miR-146a-5p, hsa-miR-199a-5p, hsa-miR-199b-5p, hsa-miR-200b-3p, hsa-miR-200c-3p, hsa-miR-204-5p, hsa-miR-21-5p, hsa-miR-214-3p, hsa-miR-219a-5p, hsa-miR-25-3p, hsa-miR-34c-5p, hsa-miR-3690, hsa-miR-424-5p, hsa-miR-452-5p, hsa-miR-4782-3p, hsa-miR-497-5p, hsa-miR-548at-5p, hsa-miR-561-3p, hsa-miR-574-3p, hsa-miR-590-5p,
hsa-miR-6761-3p, hsa-miR-6766-3p, hsa-miR-9-5p, hsa-miR-92a-3p
